Gene set: GOBP_DOPAMINE_BIOSYNTHETIC_PROCESS
Species: Homo sapiens
Database: MSigDB 2026.2.Hs, GO biological process
Description: dopamine biosynthetic process
Exact source: GO:0042416

Members (9):
DAO, DDC, GCH1, NT5DC2, PARK7, SNCA, TGFB2, TH, VPS35
